# Gm8369

Organism: Mus musculus
Source: miEAA, miRTarBase mature

microRNAs (4):
mmu-miR-344d-3p, mmu-miR-344e-3p, mmu-miR-410-3p, mmu-miR-466l-3p
